Organism: Mus musculus
Source: Gene Ontology annotations
Aspect: biological process
Evidence codes: IMP mutant phenotype

Genes annotated directly (2):
- Inhba (inhibin beta-A): involved in, IMP PMID:17609433
- Inhbb (inhibin beta-B): involved in, IMP PMID:17609433

GO term: positive regulation of ovulation
Any process that activates or increases the frequency, rate or extent of ovulation, the release of a mature ovum/oocyte from an ovary.
Identifier: GO:0060279
Parent terms: is a positive regulation of multicellular organismal process; is a regulation of ovulation; is a positive regulation of reproductive process
Regulates: positively regulates ovulation
